developmental and epileptic encephalopathy 47
Drosophila melanogaster, Alliance of Genome Resources disease annotations

A developmental and epileptic encephalopathy characterized by onset in the first days or weeks of life of intractable seizures, developmental regression after seizure onset, intellectual disability, and neurologic impairment that has material basis in heterozygous mutation in the FGF12 gene on chromosome 3q28.

Identifier: DOID:0080425
Synonyms: DEE47; early infantile epileptic encephalopathy 47; EIEE47
Parent terms: is a early infantile epileptic encephalopathy; is a autosomal dominant disease; is a developmental and epileptic encephalopathy
Evidence codes: IEA electronic annotation

Associated genes (1):
- bnl (branchless): implicated, CEC (P{UAS-bnl.E324K}unspecified) PMID:37286232 | implicated via orthology, IEA based on FGF12 (Hsa)
